Gene set: Abnormal Spongiotrophoblast Layer Morphology MP:0004255
Species: Mus musculus
Database: Enrichr library MGI Mammalian Phenotype Level 4 2024
Set type: genes associated with a phenotype
Resource: http://www.informatics.jax.org/

Genes (37):
- Arnt (aryl hydrocarbon receptor nuclear translocator)
- Ascl2 (achaete-scute family bHLH transcription factor 2)
- Baiap2 (brain-specific angiogenesis inhibitor 1-associated protein 2)
- Birc6 (baculoviral IAP repeat-containing 6)
- Braf (B-Raf proto-oncogene, serine/threonine kinase)
- Cdkn1c (cyclin dependent kinase inhibitor 1C)
- Chm (CHM Rab escort protein)
- Chtop (chromatin target of PRMT1)
- Comt (catechol-O-methyltransferase)
- Dlx3 (distal-less homeobox 3)
- Dusp9 (dual specificity phosphatase 9)
- Egln1 (egl-9 family hypoxia-inducible factor 1)
- Esx1 (extraembryonic, spermatogenesis, homeobox 1)
- Erf (Ets2 repressor factor)
- Fbxw8 (F-box and WD-40 domain protein 8)
- Fgfr2 (fibroblast growth factor receptor 2)
- G6pdx (glucose-6-phosphate dehydrogenase X-linked)
- Gjb5 (gap junction protein, beta 5)
- Il11ra1 (interleukin 11 receptor subunit alpha 1)
- Jup (junction plakoglobin)
- Ldoc1 (regulator of NFKB signaling)
- Map2k1 (mitogen-activated protein kinase kinase 1)
- Mecr (mitochondrial trans-2-enoyl-CoA reductase)
- Med1 (mediator complex subunit 1)
- Mpi (mannose phosphate isomerase)
- Myh9 (myosin, heavy polypeptide 9, non-muscle)
- Ncoa6 (nuclear receptor coactivator 6)
- Nodal (nodal growth differentiation factor)
- Numb (NUMB endocytic adaptor protein)
- Pbrm1 (polybromo 1)
- Prdm1 (PR domain containing 1, with ZNF domain)
- Raf1 (Raf1 proto-oncogene, serine/threonine kinase)
- Slc38a4 (solute carrier family 38, member 4)
- Stk11 (serine/threonine kinase 11)
- Syde1 (synapse defective 1, Rho GTPase, homolog 1 (C. elegans))
- Zfat (zinc finger and AT hook domain containing)
- Zfp36l1 (zinc finger protein 36, C3H type-like 1)
